# RNA-templated transcription

Organism: Mus musculus
Source: Gene Ontology annotations
Aspect: biological process
Evidence codes: IEA electronic annotation; ISO sequence orthology

The synthesis of an RNA transcript from an RNA template.

Genes annotated directly (3):
- Polr2a (polymerase (RNA) II (DNA directed) polypeptide A): involved in, IEA
- Polr2b (polymerase (RNA) II (DNA directed) polypeptide B): involved in, IEA
- Tert (telomerase reverse transcriptase): involved in, IEA; ISO

Identifier: GO:0001172
Synonyms: transcription, RNA-dependent; transcription, RNA-templated
Parent terms: is a RNA biosynthetic process; part of gene expression
Child terms with annotated genes: siRNA transcription (1)
